Organism: Homo sapiens
Source: ChEA3 tissue library, breast
Content: genes co-expressed with the factor in samples of this tissue

Co-expressed genes (300):
RP11-680E19.2 TRPV6 CDK5RAP2 NSL1 RAB3GAP2 ZNF727 ARHGEF12 LMLN AC060834.2 MPHOSPH6 PCDHGA10 TIRAP SPTLC2 SATB1 ARL4D WWC3 RNF170 RTF1 DLG2 NLE1 RTP1 PRLR HOXC10 SEC62 VPS26B
IFT56 RP11-403N16.5 GRPR LURAP1L KCNK2 TTC17 ZNF92P2 HCG4P8 PCDHGA7 PCDHA3 SORL1 DSN1 LRRFIP1 TSNAX EDN1 KIF3B HLA-DRB7 IL21R MRPL53P1 UBE2V1P1 RP11-324J13.3 TRIM51DP KLHL27 TRIM51G RPS26P34
GTF2F2P2 CCDC136 RP11-474L11.5 COX6B1P5 FNDC8 AC003045.1 FAR2P3 IK TMEM268 CANT1 RPS15AP32 OSBP NDUFB4P2 NMT1 UTP25 BRAF HMGB1P25 ATP7A PTGER3 RNF168 SLU7 RP11-119H12.3 ESS2 ZFP82 PEX6
DGLUCY SNX19 TMBIM7P RP11-149F8.3 ATP5MGP2 BCRP7 HNRNPCL1 RP11-296P7.4 RPS10P20 WDR26 CUL5 PXMP4 KIAA0513 PAK2 PLCE1 GGNBP2 KIF3A CELSR3 ELL GAPDHP39 ERVV-2 RNF10 BNIPL RP3-417G15.1 NUDCD3
TOP3A AC007279.2 AC009065.1 RP11-296E7.1 UBE2W RPS26P47 TRGC2 ABCC6 WASHC2EP SMCR8 YBX1P6 C2CD2L ELF5 YWHAB PUS3 WIPF2 NFRKB CDC42BPA SERPINI2 MCM8 RAB41 MCCC1 SEC22C TTC14 NEDD4L
ASB8 IGLVVI-22-1 CATSPERH RP11-288G3.3 SLC40A1 BCL2 TCAF1 CTB-147C22.3 AGGF1P3 HFE SLITRK2 RP11-324H7.1 WDR55 CWF19L2 CTD-2501B8.1 BKGD RPS4XP9 P2RY11 SMARCA1 ACAD10 ATF6 FOXP1 ADH7 REEP5 ARFGEF1
AC009950.1 YBX1P3 BRAFP1 BBX ISG20L2 PGRMC2 TNIK KCNMA1 DIXDC1 CXorf38 RAX2 CCNI2 AC009362.2 NLK COPA RP1-59B16.1 PTPN14 PHKG1 RPS24P6 NPEPPS RHOT1 IGHV1OR15-3 STT3A TRPS1 MLLT3
SHOX EIF2AK4 ACOT1 MYL12AP1 CCDC15 MAP9 RP11-271C24.3 GNB4 ANXA6 AP2B1 ANO10 RAB18 NKAPD1 SYNRG CAP2 TTF1 MARK2 TTLL13 ME2 ODAD4 LGALS9DP RP11-449H3.3 IPO9 CTD-3233P19.8 PIGM
GAPDHP20 GPATCH4 RP11-25H11.1 TMEM184A SLITRK5 RPL31P11 SLC22A23 RUBCN LMOD3 RP11-694O4.1 CD82 RP11-10F11.2 TTC28 CYTH2 GRAMD4P7 CTC-340A15.1 HNRNPCP8 HOXC9 SDAD1P1 WIPF3 RAB29 NTNG1 NUDT4 TGFB3 SOWAHA
CCR10 NMRK1 VPS36 CSPP1 USP54 RPS6KC1 RPL23AP35 PCP4L1 FGF12 MX1 TENM3 SMIM11B RP11-307L3.2 TMEM45B ARHGEF38 RP11-330L19.1 TMEM139 RP11-692C24.3 ABCC6P1 GGT6 NDRG3 PTPRA PRKAR2A RP11-168J18.6 ACBD3
REEP6 KLHL7 POLR3A RP11-356M20.2 RP5-1041C10.3 HMGN5 ARHGAP10 GPM6A FKBP14 ZSCAN16 IL17RE SUZ12 RPL31P52 SLC36A4 ANKHD1-EIF4EBP3 SRP54-AS1 SPINK8 MTCO1P28 ETFDH DDX10 XG PCDHA5 EEA1 SAMD4A SOD3
EML6 CTD-2313J17.3 DBT DSTN CPAMD8 CTD-2192J16.22 ASB15 RP11-24B13.2 HNRNPA3P2 CRLS1 SPAG16 HMGXB4 NEGR1 ELP4 FTLP2 RP11-849F2.10 ST14 PLD4 BICC1 MAPDA LRRC37BP1 RP11-179A10.2 GPR158 PARP1 HLA-DPB1

Transcription factor: PHF20 (PHD finger protein 20)
